distal myopathy 4
Caenorhabditis elegans, Alliance of Genome Resources disease annotations

A distal myopathy that has material basis in heterozygous mutation in FLNC on 7q32.

Identifier: DOID:0111190
Synonyms: distal ABD-filaminopathy; distal muscular dystrophy 4; distal myopathy with posterior leg and anterior hand involvement; MPD4; WILLIAMS DISTAL MYOPATHY
Parent terms: is a distal myopathy
Evidence codes: IEA electronic annotation

Associated genes (1):
- fln-1 (Calponin-homology (CH) domain-containing protein;FiLamiN (actin binding protein) homolog): implicated via orthology, IEA based on FLNC (Hsa), cher (Dme)
